DCXR (Homo sapiens): relations recorded in curated interaction databases

DCXR interacts with ABCE1 (BioGRID) [PMID 25659154]; ACAD9 (BioGRID) [PMID 32877691]; AGR2 (BioGRID) [PMID 30575818]; ALDH4A1 (BioGRID) [PMID 35831314]; APEX1 (BioGRID) [PMID 28986522]; APP (BioGRID) [PMID 21832049]; ASB6 (IntAct/BioGRID) [PMID 28514442]; BLTP3B (BioGRID) [PMID 33961781]; C11orf54 (BioGRID) [PMID 26344197]; C1orf53 (BioGRID) [PMID 31536960]; C4orf33 (BioGRID) [PMID 26344197]; CAB39 (BioGRID) [PMID 26344197]; CAB39L (BioGRID) [PMID 26344197]; CCDC90B (BioGRID) [PMID 32877691]; CFTR (IntAct) [PMID 26618866, 36012204]; CLPP (BioGRID) [PMID 32628020]; CRADD (BioGRID) [PMID 21988832]; CRYZ (BioGRID) [PMID 26344197]; CS (BioGRID) [PMID 34079125]; DEF6 (IntAct/BioGRID) [PMID 26186194, 28514442, 33961781]; DMWD (IntAct/BioGRID) [PMID 19615732]; DNAJA1 (BioGRID) [PMID 33957083]; EZH2 (BioGRID) [PMID 36517590]; GATD3 (BioGRID) [PMID 32877691]; GLRX2 (IntAct/BioGRID) [PMID 32296183].
DCXR interacts with GOT1 (BioGRID) [PMID 26344197]; GPI (BioGRID) [PMID 26344197]; GRHPR (BioGRID) [PMID 35831314]; GSTK1 (IntAct) [PMID 17353931]; HSCB (IntAct/BioGRID) [PMID 28380382]; HSPA8 (BioGRID) [PMID 32687490]; IMMP1L (IntAct/BioGRID) [PMID 31617661]; IMMP2L (IntAct/BioGRID) [PMID 31617661]; JUN (IntAct) [PMID 25609649]; LACTB (IntAct/BioGRID) [PMID 31617661]; LRRK2 (IntAct) [PMID 31046837]; NEK7 (IntAct/BioGRID) [PMID 32707033]; NUDCD1 (IntAct) [PMID 29021621]; PIR (BioGRID) [PMID 26344197]; PLEKHA4 (BioGRID) [PMID 31091453]; PRKN (BioGRID) [PMID 35256949]; SH3BGRL (BioGRID) [PMID 31536960]; SPDYE4 (IntAct) [PMID 35016035]; SPHK1 (IntAct/BioGRID) [PMID 25216046, 26186194, 28514442, 33961781]; SQSTM1 (BioGRID) [PMID 33545068]; TRAF6 (IntAct) [PMID 17353931]; TRIM25 (BioGRID) [PMID 29117863]; TRIM5 (BioGRID) [PMID 33961781]; TRIM67 (BioGRID) [PMID 36215168]; TSFM (BioGRID) [PMID 32877691].
DCXR interacts with WDR5 (BioGRID) [PMID 33022573]; ZRANB1 (BioGRID) [PMID 35944360].